Set: purine nucleobase metabolic process
Species: Homo sapiens
Database: Harmonizome dataset GO Biological Process Annotations 2023
Description: The chemical reactions and pathways involving purine nucleobases, one of the two classes of nitrogen-containing ring compounds found in DNA and RNA, which include adenine and guanine. (Gene Ontology, GO_0006144)
Link: http://amigo.geneontology.org/amigo/term/GO_0006144
Set type: biological process
Association: gene-biological process associations from curated gene annotations
Measurement: association by literature curation

Genes (10):
ADK, DPYD, GMPS, HPRT1, PAICS, PRPS1, SHMT1, SHMT2, SLC25A16, TTR
